Organism: Drosophila melanogaster
Source: Gene Ontology annotations
Aspect: molecular function
Evidence codes: IC inferred by curator

Genes annotated directly (1):
- Acp1 (Adult cuticle protein 1): enables, IC PMID:7875368

GO term: structural constituent of adult chitin-based cuticle
The action of a molecule that contributes to the structural integrity of the chitin-based cuticle of an adult organism. An example of this is found in Drosophila melanogaster.
Identifier: GO:0008012
Parent terms: is a structural constituent of chitin-based cuticle
